Compound: probucol
Species: Homo sapiens
Database: DrugCentral

Targets (4):
- ABCA1 (ATP binding cassette subfamily A member 1): inhibitor; mechanism of action; transporter
- ALOX15 (arachidonate 15-lipoxygenase): pIC50 4.85; enzyme
- HPN (hepsin): pIC50 6.37; enzyme
- KCNH2 (potassium voltage-gated channel subfamily H member 2): pIC50 4.686; ion channel
